# ribosomal large subunit binding

Organism: Homo sapiens
Source: Harmonizome dataset GO Molecular Function Annotations
Set type: molecular function
Association: gene-molecular function associations from curated gene annotations
Measurement: association by literature curation

Interacting selectively and non-covalently with any part of the larger ribosomal subunit. (Gene Ontology, GO_0043023)

Genes (7):
CPEB2 MALSU1 RBM3 NMD3 EIF6 OLA1 NPM1

Link: http://amigo.geneontology.org/amigo/term/GO:0043023
